Organism: Rattus norvegicus
Source: miEAA, GO Annotations indirect mature

microRNAs (4):
rno-miR-150-5p, rno-miR-155-5p, rno-miR-290, rno-miR-342-3p

microRNA set: positive regulation of blood pressure (GO:0045777)
